# Fetal Development-L1-IGFBP1 DKK1 Positive Cells

Organism: Homo sapiens
Source: Enrichr library Azimuth 2023
Set type: marker genes of a cell type
Resource: https://azimuth.hubmapconsortium.org/

Genes (9):
- CFD (complement factor D)
- SCARA5 (scavenger receptor class A member 5)
- IGFBP1 (insulin like growth factor binding protein 1)
- APOD (apolipoprotein D)
- DKK1 (dickkopf Wnt signaling pathway inhibitor 1)
- CD248 (CD248 molecule)
- GAS1 (growth arrest specific 1)
- CHRDL1 (chordin like 1)
- SERPINE1 (serpin family E member 1)
